Cell type: Basal cell, Epidermis, Prostate Cancer
Species: Homo sapiens
Database: CellMarker 2.0
Cell Ontology: CL:0000646
Papers: Epigenetic loss of heterogeneity from low to high grade localized prostate tumours. Nature communications 2021 (PMID 34911933)
Tissue: Epidermis
Condition: Prostate Cancer

Marker genes (2):
- KRT5 (keratin 5): experiment (PMID 34911933)
- KRT14 (keratin 14): experiment (PMID 34911933)
